Disease: Adenomyoepithelioma
Species: Homo sapiens
Database: DisGeNET, all sources
UMLS: C1266146
Class: Neoplastic Process

Score below 0.1, mostly text-mined (8):
AKT1, ESR1, HRAS, PIK3CA, PIK3CB, PIK3CD, PIK3CG, SMUG1
